N-(oxo-5,6-dihydrophenanthridin-2-yl)-N,N-dimethylacetamide hydrochloride
Homo sapiens, Harmonizome dataset CTD Gene-Chemical Interactions

Link: http://ctdbase.org/detail.go?type=chem&acc=C434926
Set type: chemical
Association: gene-chemical associations by manual literature curation
Measurement: association by literature curation

Genes (11):
ADGRE1, AIFM1, CASP3, CASP9, CSF2, CXCL8, IL1A, IL1B, IL3, MPG, PARP1
